Organism: Schizosaccharomyces pombe
Source: Gene Ontology annotations
Aspect: biological process
Evidence codes: EXP inferred from experiment; IDA direct assay; IEA electronic annotation; IMP mutant phenotype; NAS non-traceable author statement

Genes annotated directly (24):
- ago1 (argonaute): involved in, IMP PMID:12193640; IMP PMID:14704433; NAS PMID:14704433; EXP PMID:15615848; 2 more
- arb1 (argonaute inhibitor protein 1): involved in, IMP PMID:17310250; NAS PMID:17310250
- arb2 (argonaute binding protein 2): involved in, IMP PMID:17310250; NAS PMID:17310250
- chp1 (heterochromatin (HP1) family chromodomain protein Chp1): involved in, IMP PMID:14704433; NAS PMID:14704433; EXP PMID:15615848; EXP PMID:22727667; 1 more
- cid12 (poly(A) polymerase Cid12): involved in, IMP PMID:15607976; NAS PMID:15607976
- clr4 (histone lysine H3-K9 methyltransferase (Suv39) Clr4): involved in, EXP PMID:15615848; NAS PMID:24449894; IEA
- cul4 (CLRC complex subunit, cullin 4): involved in, IMP PMID:16127433; NAS PMID:24449894
- cwf10 (GTPase Cwf10): involved in, IMP PMID:18948543
- dcr1 (dicer): involved in, IMP PMID:12193640; EXP PMID:15615848; IMP PMID:22895252
- dsh1 (protein dsh1): involved in, IMP PMID:22895252
- ers1 (RNA-silencing factor Ers1): involved in, IMP PMID:18658154
- hrr1 (helicase Hrr1): involved in, IMP PMID:15607976; NAS PMID:15607976
- prp10 (U2 snRNP-associated protein SF3B1): involved in, IMP PMID:18948543
- prp39 (U1 snRNP-associated protein Prp39): involved in, IMP PMID:18948543
- raf1 (CLRC ubiquitin ligase complex WD repeat subunit Raf1/Dos1): involved in, IMP PMID:16024659; NAS PMID:24449894
- raf2 (CLRC ubiquitin ligase complex subunit Raf2): involved in, IMP PMID:16024659; NAS PMID:24449894
- rbx1 (SCF ubiquitin ligase complex subunit Rbx1): involved in, NAS PMID:24449894
- rdp1 (RNA-directed RNA polymerase (RDRC) Rdp1): involved in, IMP PMID:12193640; IDA PMID:15607976; NAS PMID:15607976; IMP PMID:15615848; 1 more
- rik1 (CLRC ubiquitin ligase complex WD repeat protein Rik1): involved in, NAS PMID:24449894
- rpb2 (DNA-directed RNA polymerase II subunit Rpb2): involved in, IMP PMID:15947136
- sgf73 (SAGA complex deubiquitinating submodule subunit Sgf73): involved in, IMP PMID:26443059
- stc1 (CLRC complex-Argonaute linker protein Stc1): involved in, IMP PMID:20211136
- swi6 (heterochromatin (HP1) family chromodomain protein Swi6): involved in, IMP PMID:12193640
- tas3 (RITS complex subunit 3): involved in, IMP PMID:14704433; NAS PMID:14704433; EXP PMID:15615848

Shown not to apply (2):
- pob3 (histone H2A-H2B chaperone, FACT complex subunit Pob3): involved in, EXP PMID:17614284
- SPOM_SPAC4H3.06 (uncharacterized protein): involved in, EXP PMID:38048463

Complexes and other annotated entities (4):
- CLR4 E3 ubiquitin ligase/methyltransferase complex: involved in, NAS PMID:24449894
- RNA-directed RNA polymerase complex: involved in, NAS PMID:15607976
- Argonaute siRNA chaperone complex: involved in, NAS PMID:17310250
- RITS transcriptional silencing complex: involved in, NAS PMID:14704433

GO term: siRNA-mediated pericentric heterochromatin formation
The formation of pericentric heterochromatin by a process mediated by a small interfering RNA (siRNA).
Identifier: GO:0140727
Synonyms: RNAi-mediated heterochromatin assembly at centromere; siRNA dependent pericentric heterochromatin assembly; siRNA-dependent pericentric heterochromatin assembly; siRNA-dependent pericentric heterochromatin formation
Parent terms: is a pericentric heterochromatin formation; is a siRNA-mediated heterochromatin formation
